Organism: Mus musculus
Source: UniBind robust binding sites (part 2 of 5)
Method: ChIP-seq peaks with a well-placed motif match, within 1000 bases of a transcription start site; from most of the collection's experiments

Genes with a site, most supported first, continued:
Gm45112, Gm15774, Slc5a11, Sbk1, Sh2b1, Ypel3, ENSMUSG00000055323, Ino80e, Hirip3, Tmem219, Cdipt, Cdiptos, Pagr1a, Pagr1b, ENSMUSG00000064429, Zfp688, Setd1a, Fus, Mir3103, Tial1, Gm32816, Gm43580, Wdr11, Dhx32, Fank1,
Inpp5a, Mir210, Deaf1, Eps8l2, Gatd1, Brsk2, Mob2, Mrgpre, Ppfia1, Pex11g, Pnpla6, Stxbp2, Timm44, Ccl25, Elavl1, ENSMUSG00000031510, Grtp1, ENSMUSG00000099338, Ckap2, Mrps31, Gm45453, Kat6a, Golga7, Gm45412, Pomk,
Thap1, Rnf122, Nrg1, Ubxn8, AI429214, Mir383, Vps37a, Cnot7, Pcm1, Mtnr1a, Pdlim3, Lrp2bp, Ankrd37, Irf2, Gm16675, Stox2, Ing2, ENSMUSG00000074357, Aga, Psd3, Sh2d4a, Zfp930, Zfp963, Ndufa13, Yjefn3,
Isyna1, Pgpep1, Jund, Mast3, Hmox1, Lsm6, Mmaa, ENSMUSG00000097174, Cacna1a, ENSMUSG00000118643, Fbxw9, A230103J11Rik, Gpt2, Rbl2, Rpgrip1l, Fto, Bbs2, Mt2, Gm45774, ENSMUSG00000110710, Herpud1, Gm15890, Cx3cl1, ENSMUSG00000110661, Got2,
Tppp3, Pla2g15, Cdh3, Tmed6, ENSMUSG00000102271, Dhodh, Zfp821, Cmtr2, Vac14, Glg1, Fa2h, Gabarapl2, Cmip, ENSMUSG00000092818, Fbxo31, Map1lc3b, Banp, Gm27011, Il17c, Acsf3, Gm39271, Gm45893, Ankrd11, 2810013P06Rik, Cdk10,
Def8, Cog2, Gm45746, Itgb1, Zfp1006, Dync2h1, Dcun1d5, Zfp26, Zfp426, Olfm2, Slc44a2, Tmed1, Yipf2, Timm29, Ccdc159, Tmem205, 1810064F22Rik, Matcap2, Septin7, Gm48801, ENSMUSG00000085449, Aplp2, ENSMUSG00000103259, Tbrg1, Gm16096,
Usp2, Hyou1, ENSMUSG00000111088, Bud13, Htr3a, Ncam1, Exph5, Rcn2, Snupn, Man2c1, Man2c1os, Csk, ENSMUSG00000111147, Cln6, Map2k5, 2300009A05Rik, Gm16759, Gm48855, Pdcd7, Trip4, Tpm1, Gm47233, ENSMUSG00000111043, Cgnl1, Rfx7,
Nedd4, Gm44503, Dnaaf4, Ccpg1, Pierce2, Lrrc1, ENSMUSG00000065037, C920006O11Rik, Bckdhb, Gm36278, Snx14, Snhg5, Dipk2a, U2surp, Gm28424, ENSMUSG00000097777, Pik3cb, Armc8, Stag1, Uba5, Acad11, Gm37612, Gm17118, Zmynd10, Amigo3,
Amt, Gpx1, Wdr6, Uqcrc1, Shisa5, Dhx30, Setd2, Ccdc12, Gm42470, Als2cl, Tmie, Glb1, Tmppe, Osbpl10, Azi2, Gm39460, Trak1, Gm47097, Zbtb47, ENSMUSG00000097820, ENSMUSG00000092042, Gask1a, Gm26797, Wdr13, Usp9x,
Kdm6a, Ndufb11, Rbm10, Il13ra1, Upf3b, Tmem255a, Zfp449, Tmem185a, Cetn2, Nsdhl, Flna, Klhl15, Spin4, Arhgef9, Efnb1, Nono, Magt1, 5730416F02Rik, Nap1l3, Slc25a53, Tsc22d3, Kdm5c, Prps2, Arhgap6, Tcea1,
Gm16041, Rb1cc1, ENSMUSG00000090031, ENSMUSG00000097797, Adhfe1, Vxn, Cspp1, Slco5a1, Xkr9, ENSMUSG00000100538, Efhc1, Gm28287, Gsta3, ENSMUSG00000102766, Smap1, Fam135a, Gm37580, Adgrb3, Gm9884, Dst, Plekhb2, Gm38033, Gm33533, Vwa3b, Inpp4a,
ENSMUSG00000102231, Eif5b, Txndc9, ENSMUSG00000103531, Gm37309, ENSMUSG00000041878, Tgfbrap1, Uxs1, Col5a2, Dnah7b, Dnah7c, Tmeff2, Nab1, Nemp2, Akap19, Ormdl1, Pms1, Gm28778, 4930444A19Rik, Hspd1, Hspe1, Plcl1, Clk1, Ndufb3, Hycc2,
Cflar, Stradb, Trak2, Bmpr2, Ica1l, Wdr12, Fastkd2, Mdh1b, Plekhm3, Rpe, Gm38162, Gm29114, Vwc2l, ENSMUSG00000093843, Xrcc5, Gm37503, Cnot9, Usp37, Cyp27a1, Cnppd1, Abcb6, Dnajb2, Stk11ip, Mir6352, Gm28387,
Serpine2, Mir5126, Trip12, 4933407L21Rik, Spata3, Ngef, Neu2, Atg16l1, Dgkd, Gm19582, Ackr3, Cops8, Mlph, Gm28199, Lrrfip1, Ube2f, Ilkap, Otos, Gm29483, Dusp28, Pask, Ppp1r7, Hdlbp, Bok, Thap4,
ENSMUSG00000101952, Panct2, Macir, Gm53038, Pam, Gm29013, Mir6346, Gli2, Epb41l5, ENSMUSG00000101224, Insig2, Gm37174, Lypd1, Rab3gap1, Cd55b, Cd55os, AA986860, Il20, Slc41a1, Lemd1, Dstyk, Mdm4, Gm29257, Optc, ENSMUSG00000096712,
ENSMUSG00000101955, Timm17a, ENSMUSG00000054412, Camsap2, Gm37124, ENSMUSG00000102277, Nek7, Aspm, Cdc73, Rgs2, Hmcn1, Ivns1abp, ENSMUSG00000100954, Rnf2, Niban1, Edem3, Rgl1, Lamc1, Rgs8, Gm37622, Tor1aip1, Tor1aip2, Angptl1, Cacybp, 4933417C20Rik,
Cenpl, Dars2, Prdx6, Suco, ENSMUSG00000066752, Mettl13, Gorab, Scyl3, Ccdc181, Mpc2, Gm16565, Gm37856, Pou2f1, Gm26665, Pogk, Gm37982, Uck2, ENSMUSG00000102909, Tmco1, Uap1, Gm37748, Olfml2b, ENSMUSG00000053925, Adamts4, Ufc1,
Dedd, Nectin4, Usf1, Tstd1, Alyref2, ENSMUSG00000091993, ENSMUSG00000094668, Pex19, Gm24817, Or6k14, Pld5, Tfb2m, Cnst, Ahctf1, ENSMUSG00000073486, Gm31728, Gm37768, Gm38293, H3f3a, H3f3aos, Pycr2, Tmem63a, ENSMUSG00000085563, Lbr, Srp9,
Taf1a, Eprs1, ENSMUSG00000097261, Esrrg, Gm55759, Cenpf, Gm28172, Rps6kc1, Nek2, Gm38037, Traf5, Gm26879, Cr1l, Ppp1r14c, Mthfd1l, ENSMUSG00000112146, Rab32, Phactr2, ENSMUSG00000019865, Vta1, Cited2, Txlnb, Ccdc28a, ENSMUSG00000096977, Hebp2,
Map3k5, Bclaf1, ENSMUSG00000069713, ENSMUSG00000092051, Gm48386, Sgk1, Slc18b1, Gm40614, Gm9767, Tmem200a, ENSMUSG00000111950, Rnf146, Gm48215, Hddc2, Nkain2, ENSMUSG00000046463, Traf3ip2os1, Slc60a2b, ENSMUSG00000097890, Gtf3c6, ENSMUSG00000065870, Snord3a, Cdk19, ENSMUSG00000038491, Wasf1,
Cdc40, Zbtb24, Cd164, ENSMUSG00000086434, Bend3, Qrsl1, Rtn4ip1, Atg5, D030045P18Rik, Grik2, Vgll2, Nus1, Cep85l, Gm47641, Asf1a, Mcm9, Tbc1d32, Hsf2, 4930467K11Rik, Fabp7, P4ha1, Ddit4, Anapc16, Ascc1, Chst3,
Slc29a3, Rpl27a-ps1, Lrrc20, Gm47594, Kifbp, ENSMUSG00000105203, Ccar1, Dna2, Pbld1, Atoh7, Dnajc12, Ctnna3, Gm28139, 1110002J07Rik, Gm26576, Arid5b, Ccdc6, Gm48021, Specc1l, Upb1, Snrpd3, Gucd1, Ggt1, Cabin1, Derl3,
Dip2a, Pcnt, Pwp2, Trappc10, ENSMUSG00000112641, Hacl2, 2610008E11Rik, Rnf126, Wdr18, ENSMUSG00000095615, Ndufs7, Gm15122, Rps15, Mbd3, Klf16, Csnk1g2, Timm13, Mir5615-1, Dapk3, ENSMUSG00000053603, Zfr2, Apba3, Cactin, Smim24, Mir1191b,
Zfp873, ENSMUSG00000112110, Tdg, Gm37908, Ric8b, Gm16271, Gnptab, Mybpc1, Anks1b, Nedd1, Mir7688, Metap2, Ndufa12, Gm29684, Gm48882, Socs2, Gm47669, Gm47719, Gm47718, Gm48427, Gm33782, Gm34921, Cep290, Tmtc3, Ccdc59,
Mettl25, Ppp1r12a, Pawr, Csrp2, Osbpl8, Nap1l1, Gm30262, Tph2, Rab21, ENSMUSG00000112301, Gm31593, Rab3ip, ENSMUSG00000112627, Mdm2, Gm47480, Lemd3, Tbc1d30, Gns, Srgap1, Ppm1h, Mir8104, Lrig3, Mettl1, Eef1akmt3, Ddit3,
ENSMUSG00000092384, LOC139637967, R3hdm2, Rdh16, Baz2a, Spryd4, Stat2, Cnpy2, Ankrd52, Smarcc2, Myl6b, Pa2g4, Erbb3, Rab5b, Mmp19, Dnajc14, Gdf11, Patz1, Limk2, 4921536K21Rik, Dusp18, Lif, Ascc2, Ap1b1, Ykt6,
Ddx56, Zmiz2, Snora9, Snhg15, Nacad, Upp1, Plek, Cnrip1, Pno1, Dnaaf10, Meis1, Spred2, Actr2, Slc1a4, Aftph, Vps54, Ugp2, Wdpcp, Mdh1, B3gnt2, Commd1, Commd1b, Usp34, 1700030C12Rik, Gm47279,
Pnpt1, ENSMUSG00000085772, Spdl1, Fbll1, Ublcp1, Trim7, Zfp62, Mgat1, Zfp879, Zfp2, Phykpl, Trappc2b, Ube2b, Sowaha, ENSMUSG00000054450, Rad50, Mir7671, Irf1, P4ha2, Tnip1, Slc36a1, G3bp1, Cnot8, Gm12246, Zfp692,
Gm12258, Guk1, Mrpl55, 2610507I01Rik, Pld6, ENSMUSG00000085551, Pemt, Rai1, Gid4, Atpaf2, Tmem11, Rnf112, B9d1, ENSMUSG00000060808, Ulk2, Pigl, Lrrc75a, Mmgt2, Gm12290, Map2k4, Usp43, ENSMUSG00000055134, Gm12304, Slc25a35, Borcs6,
9130213A22Rik, Zbtb4, Nlgn2, Tnk1, Eif5a, Gabarap, Arrb2, ENSMUSG00000072768, Mir6338, Ube2g1, Pafah1b1, Mir6926, Tsr1, Ovca2, Rpa1, Smyd4, Mir3971, Crk, Ywhae, Dbil5, Gemin4, Glod4, Mrm3, Efcab5, Coro6,
Git1, Abhd15, Pipox, Phf12, Rab34, Spag5, Aldoc, Slc13a2, Sarm1, Poldip2, Vma12, Nf1, ENSMUSG00000084969, Crlf3, 5730455P16Rik, Zfp207, Znhit3, Usp32, Ppm1d, Cltc, Ypel2, Gdpd1, Gm11479, ENSMUSG00000098943, ENSMUSG00000105025,
ENSMUSG00000099291, ENSMUSG00000104856, Rnf43, Trim25, Cox11, Stxbp4, Tom1l1, Tob1, Ankrd40cl, Spata20, Rsad1, Kat7, Snx11, Scrn2, Osbpl7, Socs7, Pcgf2, Lasp1, Nr1d1, Wipf2, Krt10, Gm11940, Krtap9-5, Eif1, P3h4,
Nkiras2, Rab5c, Stat5a, Coa3, Cntd1, Psme3, Rundc1, Gm27029, Ptges3l, Nbr1, Brca1, ENSMUSG00000064702, ENSMUSG00000065251, Arl4d, Dusp3, Cfap97d1, Hrob, Gpatch8, ENSMUSG00000086283, Gjc1, Kif18b, Lyzl6, Nsf, Mapt, Cdc27,
Myl4, Cyb561, Gm9910, Limd2, Polg2, Cep95, Smurf2, ENSMUSG00000099125, Bptf, ENSMUSG00000084978, Cep112, Map2k6, Kcnj2, Sox9, Slc39a11, Rpl38, Hid1, ENSMUSG00000085651, Tmem94, Tsen54, Ubald2, ENSMUSG00000098792, Snhg20, ENSMUSG00000088529, Mir6516,
Sec14l1, Septin9, Gm34418, Gm11734, Timp2, Engase, Cbx8, Ccdc40, Tbc1d16, Gaa, Eif4a3, Sgsh, Slc26a11, Tepsin, Ndufaf8, Fasn, Ccdc57, Csnk1d, Wdr45b, Fn3krp, Fn3k, Tbcd, Zfp750, Metrnl, Dtnb,
Efr3b, Ncoa1, Ubxn2a, Laptm4a, Ddx1, Lratd1, Trib2, ENSMUSG00000097580, Pdia6, Odc1, Asap2, Iah1, Id2, Gm47733, Rsad2, Rps7, Adi1, Gm31333, Tmem18, Fam110c, Gm32443, Dld, Hbp1, Ccdc71l, Sypl1,
4933406C10Rik, Snx13, Ahr, Gm48236, Tspan13, Ankmy2, Sostdc1, Arl4a, Arl4aos, Gm17056, Mir1938, Dock4, Zfp277, Gm47096, Stxbp6, G2e3, Strn3, Arhgap5, ENSMUSG00000064489, Sptssa, Eapp, Psma6, Mia2, Fkbp3, Lrr1,
9330151L19Rik, Gm49383, Trim9, ENSMUSG00000112945, Psma3, ENSMUSG00000087700, Ppp2r5e, Sgpp1, Syne2, Hspa2, 4930426I24Rik, ENSMUSG00000112150, Gphn, Gm48226, Pals1, Plekhh1, Rad51b, Gm30025, Smoc1, Mir3067, Cox16, S2bpcox16, Synj2bp, Gm17191, ENSMUSG00000091947,
Med6, Dcaf4, Rbm25, Gm47748, Pnma1, Entpd5, Acyp1, Zc2hc1c, Nek9, Fos, Jdp2, Ift43, Irf2bpl, Gstz1, Vipas39, Slirp, ENSMUSG00000079036, Snw1, Nrxn3, Cep128, Flrt2, Galc, Gm47439, Gm26839, Gm10432,
Dglucy, ENSMUSG00000113817, Trip11, ENSMUSG00000093579, Itpk1, Ifi27, Serpina6, Gm19554, Gm17032, Setd3, Ccnk, ENSMUSG00000082203, Evl, Eif5, Mark3, Ppp1r13b, Zbtb42, ENSMUSG00000097476, Pacs2, Crip1, Vipr2, Gm48871, Zmynd11, Ryr2, Tbce,
Ggps1, Arid4b, AW209491, Mplkip, Sugct, Cdk13, Vps41, Trim27, Zkscan3, Zkscan8, Gm48356, Zfp322a, Abt1, ENSMUSG00000113440, H3c6, Carmil1, ENSMUSG00000085603, Sox4, Dusp22, ENSMUSG00000087276, Slc22a23, Gm47157, Eci2, Fars2, Lyrm4,
Gm47732, Gm47734, ENSMUSG00000100022, Riok1, Cage1, Dsp, ENSMUSG00000103789, Eef1e1, Gm47039, Gcnt2, ENSMUSG00000100071, Edn1, Tbc1d7, Nol7, Mcur1, Gm27007, Mylip, Atxn1, 5033430I15Rik, Rbm24, Nup153, Fgd3, ENSMUSG00000091383, ENSMUSG00000106200, Gm32834,
Secisbp2, Sema4d, Cltb, 4930526F13Rik, Lman2, Smad5, ENSMUSG00000098328, ENSMUSG00000098614, ENSMUSG00000098732, Ubqln1, Hnrnpk, Rmi1, Naa35, Gm48500, Gm47585, Fancc, Ercc6l2, 1810034E14Rik, ENSMUSG00000110393, Zfp369, Ptdss1, Mterf3, Gm28557, Zfp455, Zfp457,
Zfp87, Gm26965, Zfp729a, ENSMUSG00000114923, Gm47902, Mrpl36, Clptm1l, Trip13, Brd9, Tppp, Gm15912, Exoc3, ENSMUSG00000112964, Gm47469, Cast, Ell2, ENSMUSG00000114125, ENSMUSG00000081816, Rfesd, Gpr150, Arsk, Skic3, ENSMUSG00000114639, Lysmd3, Mblac2,
ENSMUSG00000114379, Gm17750, Ccnh, Cox7c, Hapln1, Rps23, Ssbp2, Gm4814, Tent2, Jmy, Arsb, Gm47210, Gm48420, ENSMUSG00000114014, F2rl1, F2r, Iqgap2, Gcnt4, 5330416C01Rik, Ptcd2, Mrps27, ENSMUSG00000097828, Mccc2, ENSMUSG00000114846, Ppwd1,
Cenpk, Smim15, Depdc1b, ENSMUSG00000090358, ENSMUSG00000109853, Gpbp1, ENSMUSG00000086092, Gpx8, Snx18, A430090L17Rik, Tmem267, 3110070M22Rik, Ccl28, Zbtb35, ENSMUSG00000072723, Gm26661, Pdhb, Thoc7, Gm48163, Gng2, Kcnk5, Chchd1, ENSMUSG00000097577, Vcl, Ap3m1,
Gm23502, Comtd1, ENSMUSG00000114205, Dlg5, Polr3a, ENSMUSG00000048628, ENSMUSG00000089887, ENSMUSG00000114288, Slmap, Pde12, ENSMUSG00000096052, Mir7672, Il17rd, Actr8, Il17rb, Chdh, Sfmbt1, Itih4, Glt8d1, Spcs1, Nt5dc2, Nisch, Capn7, Hacl1, Btd,
Gm49387, Ankrd28, Ncoa4, Ercc6, Arhgap22, Ccser2, Txndc16, Gpr137c, Ero1a, ENSMUSG00000088769, Gmfb, Gm18811, ENSMUSG00000087754, ENSMUSG00000114985, Mettl3, Abhd4, Mrpl52, Mmp14, ENSMUSG00000096030, Acin1, Slc7a8, Pabpn1, Slc22a17, Il25, ENSMUSG00000093452,
Gm23596, Carmil3, Ipo4, Gmpr2, Nedd8, Tinf2, Gm49067, Parp4, Pspc1, Cryl1, Ska3, Mrpl57, Rcbtb1, Mtmr6, Amer2, Kpna3, Rnaseh2b, Kif13b, Gm41177, Gm48433, Elp3, Clu, Dpysl2, Gm5464, Bnip3l,
Ppp2r2a, Ebf2, Nefl, Pdlim2, Rcbtb2, Itm2b, Esd, ENSMUSG00000115002, Zc3h13, Gpalpp1, Nufip1, Akap11, Kbtbd7, Elf1, Sugt1, Pcdh17, Bora, Mzt1, Klf12, Gm41231, Lmo7, Ednrb, 4930432J09Rik, ENSMUSG00000115548, Mir17hg,
Dzip1, Ipo5, Stk24, Dock9, Clybl, Ghr, Ptger4, Lifr, Cplane1, Nipbl, Slc1a3, Ranbp3l, Nadk2, Dnajc21, Zfr, ENSMUSG00000097452, Basp1, Gm5468, Myo10, Ank, Otulin, Dnah5, Cct5, Atpsckmt, Laptm4b,
Rpl30, ENSMUSG00000115685, Gm49188, Rida, Pop1, Nipal2, Zfp706, Rrm2b, ENSMUSG00000115249, Gm22353, Azin1, Atp6v1c1, Fzd6, Slc25a32, Dcaf13, Sybu, Trps1, Mir1907, Utp23, Rad21, Ext1, Samd12, Mtbp, Mrpl13, Has2os,
Derl1, Zhx1, Gm29394, Atad2, Ntaq1, Tmem65, Rnf139, Gm49356, Mtss1, Washc5, Nsmce2, Lratd2, ENSMUSG00000116498, ENSMUSG00000099295, Cyrib, Gm27153, ENSMUSG00000116289, Zfat, ENSMUSG00000093387, Gm19199, Peg13, Chrac1, Ptk2, Gm49066, Adgrb1,
ENSMUSG00000093340, 4933427E11Rik, Jrk, ENSMUSG00000101132, Gm37042, ENSMUSG00000099034, Zc3h3, Gm9568, Pycr3, Gfus, Zfp707, Ccdc166, Scrib, Gpaa1, Sharpin, Maf1, Lrrc14, Recql4, Zfp7, Gm49527, Commd5, Gm35933, ENSMUSG00000116413, Apol7a, Gm49410,
Gm22107, Myh9, Ift27, Gm49694, Tst, Mpst, ENSMUSG00000116260, Card10, ENSMUSG00000097085, Galr3, Gm10863, Csnk1e, Kdelr3, Apobec3, Cbx7, ENSMUSG00000116125, Pdgfb, Mief1, Atf4, Sack1f, Sgsm3, St13, Polr3h, Xrcc6, Desi1,
Srebf2, Cenpm, Smim45, Septin3, Smdt1, Naga, Nfam1, Prr5, Siral2, Gm19277, Atxn10, Lncppara, Celsr1, Gm49472, Zbed4, Mlc1, Trabd, 1810021B22Rik, Selenoo, Hdac10, Plxnb2, Dennd6b, Gm36480, Kif21a, Abcd2,
Prickle1, Scaf11, Rapgef3, Tmem106c, Pfkm, Senp1, ENSMUSG00000097150, Asb8, Adcy6, Arf3, ENSMUSG00000116223, 4930578M01Rik, Prpf40b, Fmnl3, Bcdin3d, Lima1, Gm49494, Gm5475, Gm27209, Pou6f1, 1110013H19Rik, Smagp, Gm35853, Krt73, Krt4,
Krt8, Gm36026, Tns2, Slc61a1, Pfdn5, Tarbp2, ENSMUSG00000052414, Atf7, Hnrnpa1, Zfp385a, Zfp263, Naa60, Gm20695, ENSMUSG00000005983, Ift38, ENSMUSG00000103481, Hmox2, Ubald1, Glyr1, Ubn1, Ppl, Mettl22, Abat, Hapstr1, ENSMUSG00000088543,
Mpv17l, Bmerb1, Ifitm7, Gm49517, ENSMUSG00000116102, Spidr, Yars2, Ypel1, Hic2, Gm49573, Snap29, Pi4ka, Lztr1, Thap7, Gm49785, Dgcr8, Tango2, Dvl3, Ap2m1, Mir1224, 2510009E07Rik, Ehhadh, Gm26569, ENSMUSG00000101888, Dlg1,
Pigz, Gm49731, Senp5, Pak2, Tfrc, Tnk2, Muc20, Zfp148, Kalrn, Iqcb1, Rabl3, Gtf2e1, Fstl1, Mir6540, Ccdc191, Qtrt2, Spice1, Cfap44, Gtpbp8, Tagln3, Ift57, Cd47, Cblb, Nfkbiz, Gm49579,
Cmss1, Dcbld2, Cpox, Arl6, 4930547E14Rik, Epha6, ENSMUSG00000089685, Nsun3, Epha3, ENSMUSG00000093149, Cadm2, Gbe1, Robo1, Robo2, Hspa13, Nrip1, ENSMUSG00000102344, E330011O21Rik, D16Ertd472e, Jam2, Usp16, Paxbp1, 4931406G06Rik, Il10rb, Ifngr2,
Itsn1, Kcne2, Setd4, Hlcs, Tmprss2, Ripk4, Gm41517, Tmem242, Zdhhc14, Synj2, Tmem181a, Ezr, Rsph3b, Gm49719, ENSMUSG00000023809, T2, 6530411M01Rik, ENSMUSG00000117290, Airn, Mrpl18, Tcp1, Sod2, Gm5091, Dll1, Rgmb,
Zfp53, Zfp52, 9330136K24Rik, Zfp820, Zfp40, Kctd5, Pdpk1, ENSMUSG00000095396, Pgp, Nherf2, Telo2, Percc1, Uqcc4, Ube2i, Chtf18, Rpusd1, Ciao3, Rhot2, Mcrip2, Mettl26, Capn15, 1700022N22Rik, Mrpl28, Pdia2, Atp6v0e,
Gm17382, Gm26724, Hmga1, Gm49774, ENSMUSG00000085846, ENSMUSG00000002250, Brpf3, Trp53cor1, ENSMUSG00000117592, Ccdc167, ENSMUSG00000117434, ENSMUSG00000089622, Gm15318, Gm50218, Slc37a1, ENSMUSG00000118295, Ndufv3, Gm38099, Pknox1, ENSMUSG00000093323, Brd4, Gm26549, Akap8, Zfp870, Zfp81,
ENSMUSG00000073420, Fkbpl, Gm20461, Lsm2, ENSMUSG00000073415, Ddr1, Ier3, ENSMUSG00000092368, Trim26, Cenpq, Mmut, Tnfrsf21, ENSMUSG00000096425, Cdc5l, B230354K17Rik, Slc35b2, Mrpl14, Tmem63b, ENSMUSG00000117287, Rsph9, Mad2l1bp, Polh, Xpo5, Lrrc73, Rrp36,
Mea1, Klhdc3, Rpl7l1, Tbcc, Taf8, Gm15556, ENSMUSG00000117009, Yju2, Gm16712, Sh3gl1, Plin3, Uhrf1, Safb2, Safb, Vmac, Nrtn, Rfx2, Mllt1, Gtf2f1, ENSMUSG00000109739, Tnfsf9, Gm11110, Pja2, Gm49866, Vapa,
Ppp4r1, Ralbp1, ENSMUSG00000117335, Ndufv2, Ptprm, Gm9320, Myl12b, Smchd1, Lclat1, Memo1, Slc30a6, Birc6, Vit, Cebpz, Ndufaf7, Atl2, ENSMUSG00000117375, Cox7a2l, ENSMUSG00000117446, Dync2li1, Gm49969, Pigf, Cript, Ttc7, 4833418N02Rik,
ENSMUSG00000117351, Ppp1r21, Nrxn1, Mettl4, 2700099C18Rik, Gm6225, Map3k8, 4833419F23Rik, Gm50096, Jcad, Mir1893, Gm28529, Thoc1, Rock1, Esco1, Mib1, Mir1b, Gata6, Cables1, ENSMUSG00000097440, Mir1901, Riok3, Cabyr, Gm49970, Impact,
Ss18, Rnf138, Pik3c3, Nrep, Gm10549, Apc, Nme5, Etf1, Sil1, Gm50149, ENSMUSG00000088059, Mir1949, Dnajc18, Cxxc5, Cystm1, Hbegf, Ndufa2, Ik, Hars1, Hars2, ENSMUSG00000065145, Pcdhgc3, BC037039, Pcdhgc4, Hdac3,
Rell2, Spry4, ENSMUSG00000118257, ENSMUSG00000099488, ENSMUSG00000118058, Jakmip2, ENSMUSG00000098284, ENSMUSG00000103616, Fem1c, Sema6a, Gm5095, Dmxl1, Ppic, Cep120, Tcof1, Pcyox1l, Fbxo38, Spink10, Apcdd1, Gm50128, Atp8b1, Oacyl, Gm50119, Ccbe1, Gm15958,
Mppe1, Seh1l, Gm26910, ENSMUSG00000117891, ENSMUSG00000117889, Rab27b, Dcc, ENSMUSG00000117984, Smad4, Elac1, Myo5b, Smad7, Gm10532, Ctif, Hdhd2, Katnal2, Slc14a2, Gm21886, Slc66a2, Gm50211, Sall3, Gm50414, Gm50292, Zfp236, Gm10524,
Gm30889, Gm45871, ENSMUSG00000082848, Ndufs8, Aldh3b1, Tmem134, Coro1b, ENSMUSG00000097233, Ssh3, Kdm2a, Pcx, Rbm4b, Rbm14, Gm21992, Ctsf, Slc29a2, 4930481A15Rik, Mus81, ENSMUSG00000117966, Cfl1, Snx32, Map3k11, Pcnx3, Gm50315, Fam89b,
ENSMUSG00000098865, Tigd3, Dpf2, Gm42067, Snx15, Ehd1, Gm14963, Ccdc88b, Prdx5, Trmt112, Dnajc4, Macrod1, Otub1, Rcor2, Spindoc, Atl3, Plaat5, ENSMUSG00000118280, Chrm1, Bscl2, Eef1g, ENSMUSG00000064032, Ddb1, Tkfc, Vps37c,
Ccdc86, Ms4a6b, Tle4, Carnmt1, ENSMUSG00000053279, Cemip2, Apba1, Pip5k1bos, Zng1, Plpp6, Spata6l, Rcl1, Plgrkt, A930007I19Rik, Brd10, Ranbp6, Pten, Rnls, Rpp30, Tnks2, Btaf1, Cep55, Fra10ac1, Slc35g1, Aldh18a1,
Gm27042, Pik3ap1, Avpi1, R3hcc1l, Sec31b, Lzts2, Sfxn3, ENSMUSG00000100417, Btrc, ENSMUSG00000114673, Poll, Dpcd, Fgf8, Pprc1, Nfkb2, Slc68a1, Wbp1l, Pdcd11, Atp5mk, Sfr1, Cfap58, Sorcs3, Xpnpep1, Gm30381, Add3,
Smndc1, ENSMUSG00000117768, Dusp5, Gm50394, Shoc2, Bbip1, Adra2a, Plekhs1, Dclre1a, Nhlrc2, Adrb1, Ccdc186, Vwa2, Fhip2a, B230217O12Rik, Atrnl1, ENSMUSG00000087956, ENSMUSG00000043623, Fam204a, Cacul1, ENSMUSG00000092655, Eif3a, Dennd10, Prdx3, Grk5,
Rpp38, ENSMUSG00000118578, Gm38386, Celf2, Mindy3, ENSMUSG00000075525, Arl5b, Nsun6, 4921504E06Rik, Enkur, Thnsl1, Ehmt1, Mrpl41, Tor4a, Nelfb, Tubb4b, Anapc2, Ssna1, C8g, Fbxw5, Edf1, Surf4, Stkld1, Sardh, F730016J06Rik,
Olfm1, Gtf3c5, Tsc1, Odf2, Sptan1, Set, Tbc1d13, Crat, ENSMUSG00000075416, Tor1b, Gpr107, D330023K18Rik, Ass1, Fibcd1, ENSMUSG00000090157, Pomt1, ENSMUSG00000086216, Swi5, St6galnac4, Gm23369, Zbtb43, Hspa5, Rabepk, Cntrl, Zbtb6,
Zbtb26, Strbp, Gm44283, Zeb2, Zeb2os, ENSMUSG00000098566, ENSMUSG00000083866, Epc2, Rnd3, Arl6ip6, Prpf40a, Rprm, Gpd2, ENSMUSG00000054181, Pkp4, Marchf7, Tank, ENSMUSG00000087794, Cobll1, ENSMUSG00000086881, Galnt3, Gm28638, Ttc21b, Scn1a, ENSMUSG00000085386,
Stk39, Cers6, Ppig, Mettl5, ENSMUSG00000085735, Erich2, Erich2os, Gorasp2, Gm26558, Scrn3, Cirsr, Gpr155, ENSMUSG00000087176, Atp5mc3, Gm28640, Ift70a1, Osbpl6, Ube2e3, Itprid2, Pde1a, Dnajc10, ENSMUSG00000097187, Serping1, Agbl2, Mtch2,
Rapsn, F2, Arhgap1, Dgkz, Creb3l1, Mir1955, Hsd17b12, Iftap, Commd9, Ldlrad3, Ehf, Eif3m, Them7, Elp4, Immp1l, Dnajc24, ENSMUSG00000074981, Kcna4, Zfp770, ENSMUSG00000085222, Gm36979, Disp2, Knstrn, Rpusd2, Rad51,
Chac1, Ino80, Rtf1, Vps39, Ubr1, Mfap1b, Golm2, Gm14019, Eif3j1, ENSMUSG00000104603, Shf, ENSMUSG00000081219, Sema6d, Shc4, Gabpb1, ENSMUSG00000098024, Sppl2a, Ncaph, Ciao1, Tmem127, Prom2, Mtln, Mertk, Ttl, ENSMUSG00000087151,
Slc20a1, Gm56350, Snrpb, Vps16, Pced1a, Lzts3, Itpa, Adissp, ENSMUSG00000087405, Spef1, Cdc25b, Smox, 5330413P13Rik, Rassf2, Chgb, Crls1, Gm14104, Fermt1, Ankef1, ENSMUSG00000086450, ENSMUSG00000086384, Ovol2, ENSMUSG00000084837, Polr3f, Dzank1,
Crnkl1, Cfap61, Kiz, Xrn2, Zfp120, Apmap, Pygb, Nsfl1c, Fkbp1a, ENSMUSG00000087433, Mir1953, Srxn1, Id1, Pdrg1, Pofut1, Plagl2, Dnmt3b, ENSMUSG00000079000, Mapre1, Actl10, Pxmp4, Eif2s2, ENSMUSG00000084897, Dynlrb1, Map1lc3a,
Mir695, Edem2, Uqcc1, Gm14225, Epb41l1, Dsn1, Samhd1, Ralgapb, ENSMUSG00000093040, Top1, L3mbtl1, Ift52, Ttpal, Rims4, Sdc4, Cdh22, Trp53rka, Trp53rkb, ENSMUSG00000083661, Slc9a8, Gm20431, Peds1, ENSMUSG00000087648, Adnp, Zfp64,
4930529I22Rik, Zfp217, Mc3r, ENSMUSG00000093160, Zbp1, Rab22a, Ppp4r1l-ps, Stx16, Atp5f1e, Ppp1r3d, Fam217b, Rbbp8nl, Ogfr, Mir124a-3, ENSMUSG00000098051, Ythdf1, Arfgap1, Fndc11, Gmeb2, Tpd52l2, Samd10, Myt1, Pcmtd2, Hnf4g, Pex2,
Il7, C230057A21Rik, Zbtb10, Lrrcc1, Rbis, Ca3, ENSMUSG00000103912, Mir124-2hg, Mtfr1, ENSMUSG00000082766, Gyg1, Cpb1, Gm43525, Ect2, 1700125G22Rik, Gm2979, Zmat3, Actl6a, Ndufb5, Mrpl47, ENSMUSG00000106584, Gm42695, Zfp267, Gm11548, Intu,
Mfsd8, Abhd18, Gm2011, Pabpc4l, ENSMUSG00000103012, Maml3, Gm20402, Lhfpl6, Gm42901, Nhlrc3, Proser1, Supt20, Spart, Dclk1, Rnf13, Pfn2, Gm43730, Tsc22d2, Serp1, Eif2a, ENSMUSG00000106553, Selenot, Erich6, Clrn1, ENSMUSG00000036381,
B430305J03Rik, Plch1, Gmps, ENSMUSG00000103620, Gm37037, Ccnl1, Gm37305, Veph1, Rarres1, Mfsd1, Arl14, Serpini1, Pdcd10, Golim4, Gm37256, 6430573P05Rik, ENSMUSG00000103564, Ctso, Plrg1, Fhdc1, ENSMUSG00000074513, Gm42812, Gm37025, Kirrel1, Prcc,
Nes, Naxe, Iqgap3, Mex3a, Rab25, Ubqln4, Lamtor2, Rit1, Rusc1, Fdps, Scamp3, Entrep3, ENSMUSG00000086718, Mtx1, Adam15, Cks1b, Shc1, Il6ra, Gm42809, Tpm3, Slc39a1, Ilf2, Pglyrp4, Tdrkh, ENSMUSG00000097515,
Gm42463, Celf3, Selenbp2, Tmod4, Rprd2, H2bc21, H2ac20, ENSMUSG00000106431, ENSMUSG00000093507, Rnf115, Polr3c, Sec22b, Gm15999, Notch2, Hmgcs2, Tent5c, ENSMUSG00000053957, Atp1a1, Csde1, Nras, Bcas2, Trim33, Magi3, Ppm1j, Rap1a,
Dennd2d, ENSMUSG00000106426, Gstm7, Gm12500, Gnai3, Cyb561d1, Atxn7l2, Sypl2, ENSMUSG00000105961, Elapor1, ENSMUSG00000088185, Gm43435, Rnpc3, Dph5, A930005H10Rik, Gpr88, Trmt13, Slc72a1, ENSMUSG00000106125, Palmd, 4930455H04Rik, Tlcd4, Alg14, Cnn3, Gm42928,
Gm42929, Gm43607, Arhgap29, Gm43157, ENSMUSG00000057359, Mir760, ENSMUSG00000105057, Bcar3, Pde5a, Arln, 4933405D12Rik, Usp53, Ndst4, Arsj, Ank2, Larp7, Zgrf1, Tifa, Rpl34, Gm42997, Aimp1, Tbck, Gm42872, Tet2, Gm42567,
Lamtor3, Gm43689, Gm16559, Eif4e, Mir1956, Tspan5, Rap1gds1, Gbp3, Gtf2b, Odf2l, Ctbs, Spata1, Gng5, ENSMUSG00000048652, Nexn, St6galnac3, Rabggtb, ENSMUSG00000064731, ENSMUSG00000065463, Gm24494, Lrriq3, Fpgt, ENSMUSG00000086708, ENSMUSG00000102322, Zranb2,
ENSMUSG00000105834, 1810013D15Rik, Cth, Ankrd13c, Srsf11, Lrrc40, Gm43362, Rps20, Gm24016, Fam110b, Chd7, Clvs1, Dpy19l4, Virma, Tmem67, Triqk, Slc26a7, Pip4p2, Rmdn1, Ggh, Prdm13, Usp45, Pnisr, Pou3f2, Gm11915,
Map3k7, Ube2j1, 4933421O10Rik, Pm20d2, Pnrc1, Rars2, Orc3, Aco1, Ndufb6, B4galt1, Spink4, Bag1, Chmp5, Aqp3, Ubap1, Myorg, Fam219a, Dnai1, Rpp25l, Dnajb5, Atosb, Ccdc107, Rmrp, Hint2, Gne,
5730488B01Rik, Dcaf10, Slc25a51, Trmo, Nans, Smc2, Smc2os, Lexis1, Slc44a1, Fktn, ENSMUSG00000087077, Rad23b, Tmem245, Frrs1l, Epb41l4b, Ptpn3, Ugcg, Bspry, Hdhd3, Rgs3, Whrn, Megf9, Dmac1, Gm11266, Adamtsl1,
Dennd4c, Junos, Gm12708, ENSMUSG00000084939, Fggy, Hook1, 9530080O11Rik, Cyp2j13, Cyp2j6, ENSMUSG00000048747, Itgb3bp, Pgm1, Ror1, Gm24468, 0610043K17Rik, Sgip1, Oma1, Ttc4, ENSMUSG00000028612, Czib, Coa7, Gpx7, Orc1, Prpf38a, Cc2d1b,
Gm12743, Kti12, Cdkn2c, Faf1, Elavl4, Gm12830, Stil, Efcab14, Mob3c, Nsun4, Akr1a1, Mutyh, Toe1, Btbd19, Kif2c, ENSMUSG00000096280, Dmap1, Kdm4a, 2610528J11Rik, Ybx1, Gm37817, Ctps1, Nfyc, Smap2, Ppt1,
Trit1, Pabpc4, Ndufs5, ENSMUSG00000084757, Utp11, Gm12915, Epha10, Gnl2, Meaf6, Gm12932, Oscp1, Thrap3, Trappc3, Ago3, Zmym4, Sfpq, Zmym6, Phc2, Zfp362, Trim62, Nhsl3, ENSMUSG00000087575, ENSMUSG00000082468, Col16a1, ENSMUSG00000085517,
Zcchc17, Snrnp40, Mecr, Srsf4, Snora44, ENSMUSG00000064949, Snora16a, ENSMUSG00000080615, ENSMUSG00000105911, Ppp1r8, ENSMUSG00000087911, Wasf2, Slc9a1, Mir5122, Arid1a, Slc30a2, Pafah2, Syf2, ENSMUSG00000085002, Rcan3, Srsf10, Pnrc2, Hmgcl, Ephb2, Gm23834

Transcription factor: Ptf1a (pancreas specific transcription factor, 1a)
